# hyper-IgE recurrent infection syndrome 4A, autosomal dominant

Organism: Homo sapiens
Source: GenCC gene-disease validity submissions

Genes (1):
- IL6ST (interleukin 6 cytokine family signal transducer): strong (autosomal dominant, Labcorp Genetics (formerly Invitae)) PMID:32207811; strong (autosomal dominant, PanelApp Australia) PMID:12370259 PMID:16041381

Identifier: MONDO:0800131
